# TSPYL2

Organism: Homo sapiens
Source: miEAA, miRTarBase mature

microRNAs (3):
hsa-miR-15a-5p, hsa-miR-320a-3p, hsa-miR-335-5p
